Disease: progressive external ophthalmoplegia with mitochondrial DNA deletions, autosomal dominant 5
Species: Homo sapiens
Database: GenCC gene-disease validity submissions
Identifier: MONDO:0013117

Genes (1):
- RRM2B (ribonucleotide reductase regulatory TP53 inducible subunit M2B): strong (autosomal dominant, Labcorp Genetics (formerly Invitae)) PMID:8254617 PMID:14729598; strong (autosomal dominant, PanelApp Australia) PMID:24741716 PMID:32827185
